Organism: Drosophila melanogaster
Source: Gene Ontology annotations
Aspect: biological process
Evidence codes: IMP mutant phenotype; TAS traceable author statement

Genes annotated directly (3):
- barr (barren): involved in, IMP PMID:9927461
- mew (multiple edematous wings): involved in, TAS PMID:10936444
- raw (raw): involved in, IMP PMID:9927461

Further genes annotated to more specific terms (4):
bsk, puc, Rac1, tin

GO term: ectodermal digestive tract morphogenesis
The process in which the anatomical structures of the ectodermal digestive tract are generated and organized. The ectodermal digestive tract includes those portions of the digestive tract that are derived from ectoderm.
Identifier: GO:0048567
Parent terms: is a ectodermal digestive tract development; part of digestive tract morphogenesis
Child terms with annotated genes: anterior midgut (ectodermal) morphogenesis (4); embryonic ectodermal digestive tract morphogenesis (4)
